# mesothoracic tergotrochanter muscle motor neuron

Organism: Drosophila melanogaster
Source: FlyBase phenotype annotations (phenotypic class, or the anatomical structure affected)

Motor neuron that innervates the mesothoracic extracoxal trochanter depressor muscle 66 (tergotrochanteral muscle), ipsilaterally (Baird et al., 1993; Ehrhardt et al., 2023). Its large cell body is located laterally in the posterior ventral accessory mesothoracic neuromere (Baird et al., 1993; Phelan et al., 1996). Within the ventral nerve cord, it forms two main branches, one that extends medially, then anteromedially, reaching the midline and another that extends posteriorly (Baird et al., 1993). It is electrically synapsed to the giant fiber neuron, which it contacts via its medial branch, and it functions in jump response escape behavior (Baird et al., 1993; Phelan et al., 1996). Its axon exits the ventral nerve cord via the posterior dorsal mesothoracic nerve (Baird et al., 1993). In the male, it plays a role in pulse song generation (O'Sullivan et al., 2018).

Genes whose perturbation gives this phenotype (3):
- ben (bendless): ben<1> PMID:18716220
- hiw (highwire): hiw<ND8> PMID:18716220
- Svip (small VCP interacting protein): Svip<KO> (adult stage) PMID:33479240; Svip<KO> (pupal stage) PMID:33479240

Identifier: FBbt:00007406
Synonyms: TDTmn; tergal depressor of trochanter muscle motor neuron; tergotrochanteral muscle motor neuron; tt MN; tt_MN; TTMn
Parent terms: is a indirect flight muscle motor neuron; is a mesothoracic leg muscle motor neuron; is a flight control muscle motor neuron; is a mesothoracic extracoxal trochanter depressor muscle motor neuron
